# L2

Organism: Caenorhabditis elegans
Source: WormBase development annotations
Further genes annotated only to more specific terms: 1676

The second stage larva of nematodes.

Genes expressed at this stage (1):
- lep-5 (ncRNA): WBPaper00056551

Identifier: WBls:0000107
Synonyms: L2 larva nematode
Parent terms: is a occurrent; is a nematode larval stage
Child terms with annotated genes: L2 larva Ce (1677)
